Organism: Caenorhabditis elegans
Source: WormEnrichr library Phenotypes WormBase 2018
Set type: genes associated with a phenotype

Genes (17):
- him-6 (RecQ-like DNA helicase blm-1)
- vab-10 (Calponin-homology (CH) domain-containing protein;GAR domain-containing protein;Microtubule-actin cross-linking factor 1;Nesprin-1;Spectrin beta chain)
- mus-101 (BRCT domain-containing protein)
- hmg-1.2 (High mobility group protein 1.2)
- che-2 (WD_REPEATS_REGION domain-containing protein)
- let-23 (Receptor tyrosine-protein kinase let-23;receptor protein-tyrosine kinase)
- che-3 (Cytoplasmic dynein 2 heavy chain 1)
- R10H10.3 (CUB domain-containing protein)
- ife-1 (Eukaryotic translation initiation factor 4E-1;eIF-4F 25 kDa subunit)
- mdt-6 (Mediator of RNA polymerase II transcription subunit 6)
- lin-27
- egl-8 (1-phosphatidylinositol 4,5-bisphosphate phosphodiesterase;1-phosphatidylinositol 4,5-bisphosphate phosphodiesterase beta egl-8;Phosphoinositide phospholipase C)
- zyg-3
- spe-26 (Spermatocyte protein spe-26)
- acaa-2 (3-ketoacyl-CoA thiolase, mitochondrial)
- sacy-1 (RNA helicase)
- fer-6

Gene list: male sterile WBPhenotype:0000692
